OR6C1 (Homo sapiens): relations recorded in curated interaction databases

OR6C1 interacts with OTX2 (IntAct/BioGRID) [PMID 32296183].